# alpha-ketoglutarate transport

Organism: Gallus gallus
Source: Gene Ontology annotations
Aspect: biological process
Evidence codes: IBA biological aspect of ancestor; IEA electronic annotation

The directed movement of alpha-ketoglutarate into, out of or within a cell, or between cells, by means of some agent such as a transporter or pore.

Genes annotated directly (3):
- SLC13A2 (solute carrier family 13 member 2): involved in, IBA; IEA
- SLC13A5 (solute carrier family 13 member 5): involved in, IEA
- SLC22A7 (solute carrier family 22 member 7): involved in, IEA

Further genes annotated to more specific terms (1):
SLC25A21

Identifier: GO:0015742
Synonyms: 2-oxoglutarate transport
Parent terms: is a dicarboxylic acid transport
Child terms with annotated genes: mitochondrial alpha-ketoglutarate transmembrane transport (1)
